regulation of amyloid precursor protein biosynthetic process
Mus musculus, Gene Ontology annotations

Any process that modulates the frequency, rate or extent of the chemical reactions and pathways resulting in the formation of amyloid precursor protein (APP), the precursor of amyloid-beta.

Identifier: GO:0042984
Synonyms: regulation of amyloid precursor protein anabolism; regulation of amyloid precursor protein biosynthesis; regulation of amyloid precursor protein formation; regulation of amyloid precursor protein synthesis; regulation of APP biosynthesis; regulation of APP biosynthetic process
Parent terms: is a regulation of glycoprotein biosynthetic process
Regulates: regulates amyloid precursor protein biosynthetic process
Child terms with annotated genes: negative regulation of amyloid precursor protein biosynthetic process (9); positive regulation of amyloid precursor protein biosynthetic process (5)
Aspect: biological process
Evidence codes: IBA biological aspect of ancestor; IEA electronic annotation; ISO sequence orthology

Genes annotated directly (3):
- Necab1 (N-terminal EF-hand calcium binding protein 1): involved in, IBA
- Necab2 (N-terminal EF-hand calcium binding protein 2): involved in, IBA
- Necab3 (N-terminal EF-hand calcium binding protein 3): involved in, IBA; IEA; ISO

Further genes annotated to more specific terms (14):
Aatf, Abca2, Abca7, Adam10, Ago2, Bace2, Gdpd5, Itm2a, Itm2b, Itm2c, Ncstn, Pawr, Reck, Soat1
